GO term: GID complex
Species: Saccharomyces cerevisiae S288C
Database: Gene Ontology annotations
Description: A protein complex with ubiquitin ligase activity that, in Saccharomyces cerevisiae, is involved in proteasomal degradation of fructose-1,6-bisphosphatase (FBPase) and phosphoenolpyruvate carboxykinase during the transition from gluconeogenic to glycolytic growth conditions. It appears to play a broader role in cellular homeostasis and development in other species.
Identifier: GO:0034657
Synonyms: C-terminal to LisH complex; CTLH complex
Parent terms: is a ubiquitin ligase complex
Aspect: cellular component
Evidence codes: IBA biological aspect of ancestor; IDA direct assay; IPI physical interaction

Genes annotated directly (8):
- GID7 (glucose-induced degradation complex subunit GID7): part of, IDA PMID:18508925; IPI PMID:33905682; IBA
- VID30 (glucose-induced degradation complex subunit VID30): part of, IDA PMID:16872538; IDA PMID:18508925; IPI PMID:33905682; IBA
- VID24 (glucose-induced degradation complex subunit VID24): part of, IDA PMID:16872538; IDA PMID:18508925; IPI PMID:33905682; IBA
- GID8 (glucose-induced degradation complex subunit GID8): part of, IDA PMID:16872538; IDA PMID:18508925; IPI PMID:33905682
- FYV10 (glucose-induced degradation complex subunit FYV10): part of, IDA PMID:16872538; IDA PMID:18508925; IPI PMID:33905682; IBA
- VID28 (glucose-induced degradation complex subunit VID28): part of, IDA PMID:16872538; IDA PMID:18508925; IPI PMID:33905682; IBA
- GID10 (Gid10p): part of, IDA PMID:31337681; IBA
- RMD5 (ubiquitin-protein ligase RMD5): part of, IDA PMID:12686616; IDA PMID:16872538; IPI PMID:33905682; IBA
